# cardiac neural crest cell development involved in outflow tract morphogenesis (GO:0061309)

Organism: Mus musculus
Source: miEAA, GO Annotations indirect mature

microRNAs (17):
- mmu-miR-23b-3p
- mmu-miR-9-5p
- mmu-miR-363-3p
- mmu-miR-146a-5p
- mmu-miR-136-5p
- mmu-miR-124-3p
- mmu-miR-5126
- mmu-miR-34b-5p
- mmu-miR-541-5p
- mmu-miR-7b-5p
- mmu-miR-1a-3p
- mmu-miR-199b-3p
- mmu-miR-181a-5p
- mmu-miR-16-5p
- mmu-miR-466q
- mmu-miR-124-5p
- mmu-miR-34c-5p
